# Zinc finger, CCCH-type

Organism: Homo sapiens
Source: Harmonizome dataset InterPro Predicted Protein Domain Annotations
Set type: protein domain
Association: protein-protein domain associations by sequence similarity to domain signatures
Measurement: association by computational motif search

Genes (54):
- CNOT4 (CCR4-NOT transcription complex subunit 4)
- CPSF4 (cleavage and polyadenylation specific factor 4)
- CPSF4L (cleavage and polyadenylation specific factor 4 like)
- DHX57 (DExH-box helicase 57)
- DUS3L (dihydrouridine synthase 3 like)
- LENG9 (leukocyte receptor cluster member 9)
- LOC102724594 (U2 small nuclear RNA auxiliary factor 1 like 5)
- MBNL1 (muscleblind like splicing regulator 1)
- MBNL2 (muscleblind like splicing regulator 2)
- MBNL3 (muscleblind like splicing regulator 3)
- MKRN1 (makorin ring finger protein 1)
- MKRN2 (makorin ring finger protein 2)
- MKRN3 (makorin ring finger protein 3)
- NUP42 (nucleoporin 42)
- PAN3 (poly(A) specific ribonuclease subunit PAN3)
- PARP12 (poly(ADP-ribose) polymerase family member 12)
- PPP1R10 (protein phosphatase 1 regulatory subunit 10)
- PRR3 (proline rich 3)
- RBM22 (RNA binding motif protein 22)
- RBM26 (RNA binding motif protein 26)
- RBM27 (RNA binding motif protein 27)
- RC3H1 (ring finger and CCCH-type domains 1)
- RC3H2 (ring finger and CCCH-type domains 2)
- RNF113A (ring finger protein 113A)
- RNF113B (ring finger protein 113B)
- TIPARP (TCDD inducible poly(ADP-ribose) polymerase)
- TOE1 (target of EGR1, exonuclease)
- TRMT1 (tRNA methyltransferase 1)
- TRMT44 (tRNA methyltransferase 44 homolog)
- U2AF1L4 (U2 small nuclear RNA auxiliary factor 1 like 4)
- UNK (unk zinc finger)
- UNKL (unk like zinc finger)
- ZC3H10 (zinc finger CCCH-type containing 10)
- ZC3H11A (zinc finger CCCH-type containing 11A)
- ZC3H12B (zinc finger CCCH-type containing 12B)
- ZC3H12C (zinc finger CCCH-type containing 12C)
- ZC3H12D (zinc finger CCCH-type containing 12D)
- ZC3H13 (zinc finger CCCH-type containing 13)
- ZC3H14 (zinc finger CCCH-type containing 14)
- ZC3H15 (zinc finger CCCH-type containing 15)
- ZC3H18 (zinc finger CCCH-type containing 18)
- ZC3H3 (zinc finger CCCH-type containing 3)
- ZC3H4 (zinc finger CCCH-type containing 4)
- ZC3H6 (zinc finger CCCH-type containing 6)
- ZC3H7A (zinc finger CCCH-type containing 7A)
- ZC3H7B (zinc finger CCCH-type containing 7B)
- ZC3H8 (zinc finger CCCH-type containing 8)
- ZC3HAV1 (zinc finger CCCH-type containing, antiviral 1)
- ZFP36 (ZFP36 zinc finger CCCH-type)
- ZFP36L1 (ZFP36 like 1 zinc finger CCCH-type)
- ZFP36L2 (ZFP36 like 2 zinc finger CCCH-type)
- ZGPAT (zinc finger CCCH-type and G-patch domain containing)
- ZMAT5 (zinc finger matrin-type 5)
- ZRSR2 (zinc finger CCCH-type, RNA binding motif and serine/arginine rich 2)

Link: https://www.ebi.ac.uk/interpro/entry/IPR000571
